MP_DECREASED_SPLEEN_WEIGHT
Mus musculus, MSigDB 2026.2.Mm, Mammalian Phenotype Ontology

reduction in the average weight of the organ that functions to filter blood and to store red corpuscles and platelets

Exact source: MP:0004953

Members (103):
- Abhd13 (abhydrolase domain containing 13)
- Afdn (afadin, adherens junction formation factor)
- Agtpbp1 (ATP/GTP binding protein 1)
- Aif1 (allograft inflammatory factor 1)
- Akap13 (A kinase anchor protein 13)
- Asxl1 (ASXL transcriptional regulator 1)
- Atl2 (atlastin GTPase 2)
- Atp7a (ATPase, copper transporting, alpha polypeptide)
- Atr (ataxia telangiectasia and Rad3 related)
- Bag3 (BCL2-associated athanogene 3)
- Bbs5 (Bardet-Biedl syndrome 5)
- Bcl2 (B cell leukemia/lymphoma 2)
- Blnk (B cell linker)
- Bmal1 (basic helix-loop-helix ARNT like 1)
- Braf (B-Raf proto-oncogene, serine/threonine kinase)
- Card11 (caspase recruitment domain family, member 11)
- Cfap47 (cilia and flagella associated protein 47)
- Cideb (cell death-inducing DNA fragmentation factor, alpha subunit-like effector B)
- Clock (clock circadian regulator)
- Col10a1 (collagen, type X, alpha 1)
- Coro1a (coronin, actin binding protein 1A)
- Csf1 (colony stimulating factor 1 (macrophage))
- Ctss (cathepsin S)
- Cul4a (cullin 4A)
- Cxcr2 (C-X-C motif chemokine receptor 2)
- Cxcr4 (C-X-C motif chemokine receptor 4)
- Cyp1a1 (cytochrome P450, family 1, subfamily a, polypeptide 1)
- Dcaf15 (DDB1 and CUL4 associated factor 15)
- Dedd (death effector domain-containing)
- Dicer1 (dicer 1, ribonuclease type III)
- Drd2 (dopamine receptor D2)
- Eef1a2 (eukaryotic translation elongation factor 1 alpha 2)
- Efemp1 (epidermal growth factor-containing fibulin-like extracellular matrix protein 1)
- Eif4g1 (eukaryotic translation initiation factor 4, gamma 1)
- Epor (erythropoietin receptor)
- Ercc5 (excision repair cross-complementing rodent repair deficiency, complementation group 5)
- Ets1 (Ets proto-oncogene 1, transcription factor)
- Fastkd2 (FAST kinase domains 2)
- Fbxl3 (F-box and leucine-rich repeat protein 3)
- Fnip1 (folliculin interacting protein 1)
- Focad (focadhesin)
- Gh (growth hormone)
- Ghr (growth hormone receptor)
- Gpc3 (glypican 3)
- Grb14 (growth factor receptor bound protein 14)
- Gstk1 (glutathione S-transferase kappa 1)
- Gstz1 (glutathione transferase zeta 1 (maleylacetoacetate isomerase))
- Hcfc2 (host cell factor C2)
- Hoxa9 (homeobox A9)
- Ighm (immunoglobulin heavy constant mu)
- Il7 (interleukin 7)
- Jak3 (Janus kinase 3)
- Kat6a (K(lysine) acetyltransferase 6A)
- Klhl6 (kelch-like 6)
- Lep (leptin)
- Lepr (leptin receptor)
- Lig4 (ligase IV, DNA, ATP-dependent)
- Lyn (Lyn proto-oncogene, Src family tyrosine kinase)
- Mdm2 (MDM2 proto-oncogene)
- Msi2 (musashi RNA-binding protein 2)
- Mst1r (macrophage stimulating 1 receptor (c-met-related tyrosine kinase))
- Mstn (myostatin)
- Nfkb2 (nuclear factor of kappa light polypeptide gene enhancer in B cells 2, p49/p100)
- Nkx2-3 (NK2 homeobox 3)
- Nras (Nras proto-oncogene, GTPase)
- Nsun5 (NOL1/NOP2/Sun domain family, member 5)
- Pcm1 (pericentriolar material 1)
- Phc1 (polyhomeotic 1)
- Pole4 (polymerase (DNA-directed), epsilon 4 (p12 subunit))
- Pou2af1 (POU domain, class 2, associating factor 1)
- Psap (prosaposin)
- Ptp4a2 (protein tyrosine phosphatase 4a2)
- Pttg1 (pituitary tumor-transforming gene 1)
- Pura (purine rich element binding protein A)
- Pus1 (pseudouridine synthase 1)
- Rab39b (RAB39B, member RAS oncogene family)
- Rassf2 (Ras association (RalGDS/AF-6) domain family member 2)
- Rhobtb3 (Rho-related BTB domain containing 3)
- Rps12 (ribosomal protein S12)
- Rps27l (ribosomal protein S27-like)
- Rras2 (RAS oncogene related 2)
- Selenbp1 (selenium binding protein 1)
- Slc14a1 (solute carrier family 14 (urea transporter), member 1)
- Slc25a46 (solute carrier family 25, member 46)
- Slc7a7 (solute carrier family 7 (cationic amino acid transporter, y+ system), member 7)
- Snd1 (staphylococcal nuclease and tudor domain containing 1)
- Tbc1d4 (TBC1 domain family, member 4)
- Tbc1d8b (TBC1 domain family, member 8B)
- Tenm4 (teneurin transmembrane protein 4)
- Tert (telomerase reverse transcriptase)
- Tm4sf20 (transmembrane 4 L six family member 20)
- Tmem263 (transmembrane protein 263)
- Tnfsf13b (tumor necrosis factor (ligand) superfamily, member 13b)
- Trim50 (tripartite motif-containing 50)
- Trim9 (tripartite motif-containing 9)
- Trp53 (transformation related protein 53)
- Trp73 (transformation related protein 73)
- Tyk2 (tyrosine kinase 2)
- Usp28 (ubiquitin specific peptidase 28)
- Wwox (WW domain-containing oxidoreductase)
- Zfp160 (zinc finger protein 160)
- Zfp521 (zinc finger protein 521)
- Zscan10 (zinc finger and SCAN domain containing 10)
